SB-253226
Homo sapiens, Probes & Drugs

Targets (4):
- CSNK1D (casein kinase 1 delta): inhibitor; biochemical pActivity 6.21
- CSNK1E (casein kinase 1 epsilon): inhibitor; biochemical pActivity 5.79
- MAPK14 (mitogen-activated protein kinase 14): inhibitor; biochemical pActivity 6.08
- MAPKAPK2 (MAPK activated protein kinase 2): inhibitor; biochemical pActivity 5.97
